Transcription factor: ftz-f1 (ftz transcription factor 1)
Species: Drosophila melanogaster
Database: TFLink, small-scale evidence

Targets (3):
- Edg84A (Ecdysone-dependent gene 84A): electrophoretic mobility shift assay [REDfly]; PMID 8887679, 20965965
- en (engrailed): DNase I footprinting,inferred by curator [ORegAnno,REDfly]; PMID 9043065, 26578589, 20965965
- ftz (fushi tarazu): DNase I footprinting,electrophoretic mobility shift assay,inferred by curator [ORegAnno,REDfly]; PMID 26578589, 8164672, 20965965, 2001679, 11520662
